LDHA (Homo sapiens): relations recorded in MSigDB transcription factor motif sets

LDHA has its expression controlled by ATF1; ATF2; ATF3; CREB1 [PMID 8955077, 9632793, 14645546]; HIF1A [PMID 8955077, 9632793, 11739637, 14645546, 30448556]; JUN; MYC [PMID 9192621]; SRF.